# TG(20:0/20:3n6/16:1(9Z))

Organism: Homo sapiens
Source: Harmonizome dataset HMDB Metabolites of Enzymes
Set type: metabolite
Association: protein-metabolite associations by manual literature curation
Measurement: association by literature curation

Genes (34):
- APOA1 (apolipoprotein A1)
- APOA4 (apolipoprotein A4)
- APOA5 (apolipoprotein A5)
- APOB (apolipoprotein B)
- APOC3 (apolipoprotein C3)
- APOE (apolipoprotein E)
- CD36 (CD36 molecule (CD36 blood group))
- CEL (carboxyl ester lipase)
- CES1 (carboxylesterase 1)
- CETP (cholesteryl ester transfer protein)
- CPT1A (carnitine palmitoyltransferase 1A)
- CPT1B (carnitine palmitoyltransferase 1B)
- CPT2 (carnitine palmitoyltransferase 2)
- DGAT1 (diacylglycerol O-acyltransferase 1)
- DGAT2 (diacylglycerol O-acyltransferase 2)
- LIPA (lipase A, lysosomal acid type)
- LIPC (lipase C, hepatic type)
- LIPE (lipase E, hormone sensitive type)
- LIPF (lipase F, gastric type)
- LIPG (lipase G, endothelial type)
- LPL (lipoprotein lipase)
- MGLL (monoglyceride lipase)
- MOGAT1 (monoacylglycerol O-acyltransferase 1)
- MOGAT2 (monoacylglycerol O-acyltransferase 2)
- MOGAT3 (monoacylglycerol O-acyltransferase 3)
- MTTP (microsomal triglyceride transfer protein)
- P4HB (prolyl 4-hydroxylase subunit beta)
- PLB1 (phospholipase B1)
- PNLIP (pancreatic lipase)
- PNLIPRP1 (pancreatic lipase related protein 1)
- PNLIPRP2 (pancreatic lipase related protein 2 (gene/pseudogene))
- PNPLA3 (patatin like domain 3, 1-acylglycerol-3-phosphate O-acyltransferase)
- PNPLA4 (patatin like domain 4, phospholipase and triacylglycerol lipase)
- SLC27A1 (solute carrier family 27 member 1)

Link: http://www.hmdb.ca/metabolites/HMDB45949
